# Mechanical Pain

Organism: Homo sapiens
Source: Harmonizome dataset DisGeNET Gene-Phenotype Associations
Set type: phenotype
Association: gene-phenotype associations curated from genetic association studies
Measurement: genetic association by data aggregation from genome-wide association and other genetic association studies

Genes (29):
- MMP9 (matrix metallopeptidase 9)
- DSPP (dentin sialophosphoprotein)
- PIEZO2 (piezo type mechanosensitive ion channel component 2)
- ARSD (arylsulfatase D)
- NMB (neuromedin B)
- NGF (nerve growth factor)
- ANXA6 (annexin A6)
- POMC (proopiomelanocortin)
- TRPV1 (transient receptor potential cation channel subfamily V member 1)
- NOS1 (nitric oxide synthase 1)
- SST (somatostatin)
- KIT (KIT proto-oncogene, receptor tyrosine kinase)
- PINK1 (PTEN induced kinase 1)
- GRIN2B (glutamate ionotropic receptor NMDA type subunit 2B)
- GPR132 (G protein-coupled receptor 132)
- TNF (tumor necrosis factor)
- KCNS1 (potassium voltage-gated channel modifier subfamily S member 1)
- ESR1 (estrogen receptor 1)
- NOS2 (nitric oxide synthase 2)
- TRPV4 (transient receptor potential cation channel subfamily V member 4)
- ATP2B2 (ATPase plasma membrane Ca2+ transporting 2)
- MTOR (mechanistic target of rapamycin kinase)
- GCH1 (GTP cyclohydrolase 1)
- F2RL1 (F2R like trypsin receptor 1)
- GJA1 (gap junction protein alpha 1)
- ADM (adrenomedullin)
- SCN9A (sodium voltage-gated channel alpha subunit 9)
- TAFA4 (TAFA chemokine like family member 4)
- AVIL (advillin)

Link: https://www.disgenet.org/browser/0/1/0/C0234252
